Transcription factor: ZNF20 (zinc finger protein 20)
Species: Homo sapiens
Database: ChEA3 tissue library, urinary
Content: genes co-expressed with the factor in samples of this tissue

Co-expressed genes (300):
CTD-2521M24.4, FRRS1L, MORN3, ZNF765, CA6, ZNF726, ZNF674, CTRC, OPRD1, EFCAB11, ZBTB8B, MPV17L, ZNF793, ZNF829, ZBTB3, BCAS4, GPR82, RP11-270M14.1, ZNF8, MDS2, ZNF716, BEND2, ZNF383, C3orf62, ZNF563,
TSLIG3C, TAS2R4, ZNF329, ZNF431, PAAF1, RP11-286N22.8, ZBTB8A, FAM227A, ZNF273, ZNF549, DRAXIN, TMEM68, FAM221A, AC111200.2, ZNF99, MPLKIP, DNAAF1, AP4S1, SLC60A2, CRX, ZNF382, GTF2IRD2, RP11-586D19.1, ZNF169, ZBTB25,
PCBD2, TMEM266, LRRD1, ZNF843, RPS6KA5, AC016712.1, XPNPEP3, FBXO48, NLRP12, P2RX5-TAX1BP3, TLCD2, OR7D2, LRTOMT, ZNF70, KCNA7, ZNF891, C5AR2, TYW5, CASP16P, ADGRD2, SLC26A8, ZNF26, HINFP, PCDHA9, MTO1,
IZUMO2, PTGES3L, THAP6, ZNF90P3, TBC1D27P, TMEM239, PSPN, GFI1B, CTD-3105H18.14, SAG, ASB18, RAD51D, DAND5, GOSR1, MTND2P12, SVOP, ZNF506, ZNF557, KCNJ14, CNBD2, UQCRHL, HMGB1P8, AL354828.1, HAMP, AMD1P4,
USP8, GFOD2, A1BG, C2orf81, CHST12, SLC19A4P, PXMP4, FCRL2, AP5S1, RP11-483G21.3, GRM6, ZNF844, SLC36A3, RP11-58E21.1, TERB1, RP11-77H9.1, NEK5, BCL2L14, GABPB2, AGO3, SPATA21, DZANK1, AC105339.1, MTPAP, SPN,
ZNF568, TAF8, IRGQ, RP5-859M6.1, ZNF713, TMEM67, CSF2RA, ZNF556, OR51E2, FBXL18, ZNF490, CTD-2026D20.3, PRR23C, FAAP24, ZNF814, FCAR, ZNF835, CEACAM8, RP11-809N15.3, DNAL1, RBM22P2, FAM9C, CABP4, SCAI, CYP1A2,
SCAND2P, ZNF548, DUSP28, RP11-1016B18.1, MRPS17P1, CFAP107, MAPKAPK5, CIBAR1P2, AACS, AP006285.1, AP006285.2, TSSC2, DRC8, RP13-130D24.1, LRIG2, PSMG4, RP3-499B10.3, CERS5, TCF23, LCTL, TRMT10B, CA5A, TRAPPC2, CTD-2547L16.3, VENTXP4,
ZNF268, RILPL1, ZNF766, NANOGP1, PABIR3, CHST6, TCEANC2, MOGAT3, COX6B2, IARS2P1, RP11-111M22.2, PRR27, MPIG6B, TSPAN10, ATCAY, MTND1P10, ZNF619, YWHAQP5, CTD-2206N4.4, AGBL2, PIGL, DHODH, SLC25A16, SLC35A3, RSPH10B2,
CTD-2245F17.3, TNFRSF9, ZNF347, ZNF714, METTL21A, OTUD6A, DNAJC5B, PANO1, RP5-961K14.2, ABHD1, SPIRE2, PRAM1, RP11-2I17.1, LA16C-431H6.6, PCSK7, COX18, RP11-229P13.2, IBA57, IZUMO1, DNAAF6, IL12RB1, CNKSR3, BRDT, WDR31, STKLD1,
ODCP, PMCHL1, NRDE2, RP4-701O16.5, SLC35E3, SH2D3A, RP11-266L9.1, NKAP, LINC02210, DNAJC24, ZDHHC24, TRPC5, MLANA, ZNF599, ARL11, FCF1, ELOCP33, RNF115, C1orf167, ZNF283, TOR1AIP2, IL40, MSS51, CEP41, ZC3H12D,
MS4A10, GTF2IP11, MTND4P30, TLCD3B, YIPF4, RPS6P20, ZNF774, GMEB1, SAR1B, RAD9B, RP11-570L14.1, C9orf85, NSRP1, C2orf92, MITD1, ELMOD3, ST3GAL2, HCAR1, WDR93, HEMK1, PDE12, TMEM192, PROSER3, CCDC27, ZNF483,
SSTR2, LYRM4, SWSAP1, AC074019.2, FLJ42102, ECT2L, AP1M1, RP11-44F14.1, PCDHA10, CTB-134H23.3, HERC4, RP11-226E21.4, ZNF492, ETF1P2, IDO2, ZNF665, CEP43, TSPAN31, SMG1P7, ATP1A4, ZNF264, DFFB, ZNF397, SPRYD4, OPA3
